# all-trans-Retinoyl-beta-glucuronide

Organism: Homo sapiens
Source: Harmonizome dataset MW Enzyme Metabolite Associations
Set type: metabolite
Association: protein-metabolite associations from low-throughput or high-throughput metabolomics studies
Measurement: association by data aggregation

Genes (14):
- UGT1A6 (UDP glucuronosyltransferase family 1 member A6)
- UGT2B15 (UDP glucuronosyltransferase family 2 member B15)
- UGT2B10 (UDP glucuronosyltransferase family 2 member B10)
- UGT1A8 (UDP glucuronosyltransferase family 1 member A8)
- UGT2B4 (UDP glucuronosyltransferase family 2 member B4)
- UGT2B28 (UDP glucuronosyltransferase family 2 member B28)
- UGT2A1 (UDP glucuronosyltransferase family 2 member A1 complex locus)
- UGT1A9 (UDP glucuronosyltransferase family 1 member A9)
- UGT2B17 (UDP glucuronosyltransferase family 2 member B17)
- UGT1A10 (UDP glucuronosyltransferase family 1 member A10)
- UGT1A7 (UDP glucuronosyltransferase family 1 member A7)
- UGT1A4 (UDP glucuronosyltransferase family 1 member A4)
- UGT2A2 (UDP glucuronosyltransferase family 2 member A2)
- UGT2B7 (UDP glucuronosyltransferase family 2 member B7)

Link: https://www.kegg.jp/entry/C11061
